Organism: Caenorhabditis elegans
Source: WormBase phenotype annotations

Genes whose perturbation gives this phenotype (48):
- pigb-1 (Mannosyltransferase): (RNAi) WBPaper00039783
- chn-1 (E3 ubiquitin-protein ligase CHIP): (RNAi) WBPaper00027721
- eef-1G (putative elongation factor 1-gamma): (RNAi) WBPaper00039783
- vav-1 (Protein vav;Protein vav-1): (RNAi) WBPaper00027739
- eef-1A.2 (Elongation factor 1-alpha): (RNAi) WBPaper00039783
- 21ur-14235 (ncRNA): (allele) WBPaper00048983
- F08B1.8 (ncRNA): (RNAi) WBPaper00041045
- 21ur-11223 (ncRNA): (allele) WBPaper00048983
- eif-1 (SUI1 domain-containing protein): (RNAi) WBPaper00039783
- pkc-1 (Protein kinase C;Protein kinase C-like 1B): (RNAi) WBPaper00027739
- 21ur-13624 (ncRNA): (allele) WBPaper00048983
- gpb-1 (Guanine nucleotide-binding protein subunit beta-1;WD_REPEATS_REGION domain-containing protein): (RNAi) WBPaper00027739
- inx-22 (Innexin): (RNAi) WBPaper00027739
- C30H6.9 (Altered inheritance of mitochondria protein 36, mitochondrial): (allele) WBPaper00041212
- gsp-2 (Serine/threonine-protein phosphatase PP1-beta): (RNAi) WBPaper00006218
- hif-1 (Hypoxia-inducible factor 1;PAS domain-containing protein): (allele) WBPaper00036343
- clk-1 (NADPH-dependent 3-demethoxyubiquinone 3-hydroxylase, mitochondrial): (allele) WBPaper00041212
- F17C11.15 (ncRNA): (RNAi) WBPaper00039783
- sqrd-1 (FAD/NAD(P)-binding domain-containing protein;Pyr_redox_2 domain-containing protein;Sulfide:quinone oxidoreductase, mitochondrial): (allele) WBPaper00048983
- prmt-1 (Protein arginine N-methyltransferase 1): (allele) WBPaper00038379
- sod-1 (Superoxide dismutase): (RNAi) WBPaper00036151
- dab-1 (PID domain-containing protein): (RNAi) WBPaper00027739
- ifg-1 (MIF4G domain-containing protein): (RNAi) WBPaper00039783
- goa-1 (Guanine nucleotide-binding protein G(o) subunit alpha): (RNAi) WBPaper00027739
- daf-2 (Insulin-like receptor subunit beta;Protein kinase domain-containing protein;receptor protein-tyrosine kinase): (allele) WBPaper00037959; (RNAi) WBPaper00040689
- memo-1 (Protein MEMO1;Protein memo-1 homolog): (allele) WBPaper00050656; (RNAi) WBPaper00050656
- eef-1B.1 (putative elongation factor 1-beta/1-delta 1): (RNAi) WBPaper00039783
- xbp-1 (X-box-binding protein 1): (allele) WBPaper00040453
- Y47G6A.25 (uncharacterized protein): (RNAi) WBPaper00027739
- ptc-1 (Protein patched homolog 1;SSD domain-containing protein): (RNAi) WBPaper00027739
- atfs-1 (Stress activated transcription factor atfs-1): (RNAi) WBPaper00041212
- akt-1 (Serine/threonine-protein kinase akt-1): (RNAi) WBPaper00040689
- let-92 (Serine/threonine-protein phosphatase 2A catalytic subunit): (RNAi) WBPaper00038325
- eef-2 (Elongation factor 2): (RNAi) WBPaper00039783
- stam-1 (Signal transducing adapter molecule 1): (RNAi) WBPaper00027739
- F17C11.14 (ncRNA): (RNAi) WBPaper00039783
- eef-1A.1 (Elongation factor 1-alpha): (RNAi) WBPaper00039783
- eif-1.A (Eukaryotic translation initiation factor 4C): (RNAi) WBPaper00039783
- sod-5 (Superoxide dismutase): (RNAi) WBPaper00036151
- kin-2 (cAMP-dependent protein kinase regulatory subunit): (RNAi) WBPaper00027739
- vab-1 (Ephrin receptor 1): (RNAi) WBPaper00036151
- met-2 (Histone-lysine N-methyltransferase met-2): (RNAi) WBPaper00040176
- vhp-1 (Tyrosine-protein phosphatase vhp-1;protein-tyrosine-phosphatase): (RNAi) WBPaper00041045
- 21ur-14359 (ncRNA): (allele) WBPaper00048983
- gsp-1 (Serine/threonine-protein phosphatase PP1-alpha): (RNAi) WBPaper00041212; (RNAi) WBPaper00006218
- isp-1 (Cytochrome b-c1 complex subunit Rieske, mitochondrial): (allele) WBPaper00041212
- haf-1 (HAlF transporter (PGP related)): (allele) WBPaper00041212
- inx-14 (Innexin-14): (RNAi) WBPaper00027739

Phenotype: protein phosphorylation increased
Animals exhibit higher levels of protein phosphorylation compared to that observed in control animals.
Identifier: WBPhenotype:0001350
Parent terms: is a protein phosphorylation variant
